Bardet-Biedl syndrome 8
Rattus norvegicus, Rat Genome Database disease ontology annotations

A Bardet-Biedl syndrome that has material basis in homozygous mutation in the TTC8 gene on chromosome 14q31.

Identifier: DOID:0110130
Synonyms: BBS8
Parent terms: is a Bardet-Biedl syndrome
Evidence codes: ISO sequence orthology; ISS sequence or structural similarity

Genes annotated directly (1):
- Ttc8 (tetratricopeptide repeat domain 8): ISO from CTD; ISO from OMIM; ISO from ClinVar PMID:14520415; 1 more
